Disease: Decompression Sickness
Species: Rattus norvegicus
Database: Rat Genome Database disease ontology annotations
Description: A condition occurring as a result of exposure to a rapid fall in ambient pressure. Gases, nitrogen in particular, come out of solution and form bubbles in body fluid and blood. These gas bubbles accumulate in joint spaces and the peripheral circulation impairing tissue oxygenation causing disorientation, severe pain, and potentially death.
Identifier: DOID:9008884
Synonyms: Bends; Caisson Disease; Caisson Diseases
Parent terms: is a Barotrauma
Evidence codes: IEP expression pattern

Genes annotated directly (2):
- Egr1 (early growth response 1): IEP PMID:17310878
- Sell (selectin L): IEP PMID:18279101
